# 1-alkenyl-2-acylglycerol choline phosphotransferase activity

Organism: Homo sapiens
Source: Gene Ontology annotations
Aspect: molecular function
Evidence codes: EXP inferred from experiment; IEA electronic annotation

Catalysis of the reaction: 1-alkenyl-2-acylglycerol + CDP-choline = plasmenylcholine + CMP.

Genes annotated directly (1):
- CEPT1 (choline/ethanolamine phosphotransferase 1): enables, EXP PMID:10191259; IEA

Identifier: GO:0047359
Parent terms: is a phosphotransferase activity, for other substituted phosphate groups
